Organism: Mus musculus
Source: miEAA, NPInter mature

microRNAs (2):
- mmu-miR-6240
- mmu-miR-675-3p

microRNA set: Eif4b
